spore germination
Danio rerio, ZFIN single-gene phenotypes, by affected structure or process

The physiological and developmental changes that occur in a spore following release from dormancy up to the earliest signs of growth (e.g. emergence from a spore wall).

Identifier: GO:0009847
Parent terms: is a cellular developmental process
Aspect: biological process

Genes whose perturbation gives this phenotype (1):
- cyba (cytochrome b-245 alpha chain): (increased occurrence) cyba<sa11798/sa11798> ZDB-PUB-191115-1
